GO term: L-arginine transmembrane transport
Species: Aspergillus nidulans FGSC A4
Database: Gene Ontology annotations
Description: The directed movement of L-arginine across a membrane.
Identifier: GO:1903826
Parent terms: is a L-alpha-amino acid transmembrane transport; is a basic amino acid transmembrane transport
Child terms with annotated genes: L-arginine transmembrane import into vacuole (1); L-arginine transmembrane export from vacuole (1)
Aspect: biological process
Evidence codes: IBA biological aspect of ancestor; IEA electronic annotation

Genes annotated directly (2):
- ANIA_10804 (battenin family protein): involved in, IEA
- ANIA_10166 (PQ-loop repeat-containing protein): involved in, IBA

Further genes annotated to more specific terms (2):
ANIA_04477, ANIA_10338
